CENPB human tf ARCHS4 coexpression
Homo sapiens, Enrichr library ARCHS4 TFs Coexp

Set type: genes whose expression correlates most with the named gene across public RNA-seq samples
Resource: http://amp.pharm.mssm.edu/archs4

Genes (299):
PRKCSH, MTCH1, MXD4, PCNX3, CIC, UBE2M, USF2, NELFB, CAPN1, UBE2Z, VARS1, PPP1R9B, TAOK2, EIF4G1, CERS2, EPHB4, RABL6, TFE3, PIP5K1C, SMG5, CORO1B, AP1S1, SCAF1, APH1A, RUSF1,
ZNF787, TPD52L2, SLC38A10, ZNF316, GANAB, SBF1, NDST1, ATXN2L, MLLT1, FZR1, REPIN1, SYMPK, NFE2L1, NHERF2, CDC42BPB, NIBAN2, BCL9L, USP19, CLUH, SUPT6H, INF2, MAZ, SH3GLB2, B4GALT2, RAD23B,
EEF1D, GIT1, TMEM259, ELK1, PRPF19, KIAA2013, RPTOR, MBD3, CHTF8, SEC16A, DDX54, RNF40, CUEDC1, EDC4, BOK, CHMP4B, MYO1C, GRINA, PIK3R2, INTS1, NCOR2, EEF2, LMF2, TRIP6, ZNF777,
OGFR, PTGES2, NOMO1, ERF, CTDSP1, FKBP10, MINK1, TEX261, XAB2, ACTN4, CCAR2, SZRD1, SLC25A10, IRAK1, SELENON, CPTP, DAPK3, ILRUN, LAMP1, PACSIN3, DNM2, LZTS2, FGFRL1, PPP1R14B, MAP2K2,
CLCN7, SLC27A4, BCAR1, EPN1, RAB35, DNAJB2, SCYL1, DHX38, RPS6KA4, PLCB3, DUS1L, SREBF1, HNRNPUL2, GALNT2, INO80E, FLII, PRKACA, SLC39A7, BLTP2, SYDE1, WIZ, AP1B1, LRP3, HDGF, LASP1,
ITPK1, BOP1, SND1, BTBD2, CAPN15, GJD3, PAQR4, RNF187, ANAPC2, MTA1, PTPN23, ABL1, SURF4, ADAM15, CARM1, ANKRD52, POLRMT, PTBP1, GIPC1, ZNF512B, SENP3, EIF4H, HSPB1, ATAD3A, SDF4,
CPSF1, CD81, AGAP3, ZNF865, MPRIP, HNRNPUL1, CALR, SLC4A2, GPC1, PRRC2A, HDLBP, AKT1S1, TMEM184B, MAPKAPK2, SH3BP5L, MTA2, LRFN4, GATAD2A, DVL1, UBA1, PLOD3, SH3GL1, STK11, FASTK, ISY1-RAB43,
PKN1, LMNA, STUB1, NACC1, PSMD3, NPLOC4, TRIM28, NOMO2, PLEC, ZC3H7B, ZDHHC8, ERGIC1, LRP10, NBL1, INPPL1, GTPBP6, SART1, MAFK, BSG, NEURL4, CTDNEP1, IRF2BP1, ATXN7L3, CLTB, GTF3C1,
GAA, YKT6, WDR81, FBXL19, GNB2, SNRNP70, U2AF2, ZDHHC7, RAB1B, PNPLA6, TBC1D9B, TRAF7, CDC37, UBTF, UPF1, LMNB2, STRN4, GSK3A, GCN1, PPP6R1, ZNF598, G6PD, SACK1H, SEPTIN9, ZNF282,
USP5, KIF1C, HNRNPL, MYBBP1A, GNAI2, ZNF768, PES1, PFKL, ARFGAP1, ESRRA, CLPTM1, MYH9, MTSS2, EIF3B, RECQL4, RAB5C, CAPNS1, REXO1, CEP170B, CNOT12, RANGAP1, PLXNB2, TLE5, ARHGDIA, KLF16,
PDXK, GNB1, PKM, SLC2A4RG, RCC1L, FAM168B, SMARCD2, SCRIB, DLST, MOGS, ZDHHC5, PLXNA1, TSPAN17, TMEM250, NACC2, PPP1R12C, P4HB, CRTAP, WDR1, FLNA, BAG6, MGAT4B, SSH3, PLEKHM2, ACADVL,
KDM5C, CD151, HNRNPUL2-BSCL2, CSNK1G2, AGPAT3, DNAJC5, LSM14B, CHPF, PYGB, NOP9, KHSRP, PTPA, CIZ1, DAZAP1, MBTPS1, PIEZO1, SLC52A2, BAX, NUCB1, FBXW5, OGDH, ATN1, SEC61A1, MAP7D1
